Immunoglobulin A deficiency (disorder)
Homo sapiens, DisGeNET, curated associations

UMLS: C0162538
Class: Disease or Syndrome

Associated genes (4):
- CLEC16A (C-type lectin domain containing 16A): score 0.40; CTD; 2 papers
- AHI1 (Abelson helper integration site 1): score 0.40; CTD; 1 papers
- IFIH1 (interferon induced with helicase C domain 1): score 0.40; CTD; 2 papers
- PVT1 (Pvt1 oncogene): score 0.30; CTD; 1 papers
